# double-stranded DNA helicase activity

Organism: Homo sapiens
Source: Gene Ontology annotations
Aspect: molecular function
Evidence codes: IDA direct assay

Catalysis of the reaction: ATP + H2O = ADP + phosphate, in the presence of double-stranded DNA; drives the unwinding of a DNA helix.

Genes annotated directly (3):
- IGHMBP2 (immunoglobulin mu DNA binding protein 2): enables, IDA PMID:30218034
- RECQL (RecQ like helicase): enables, IDA PMID:35025765
- UPF1 (UPF1 RNA helicase and ATPase): enables, IDA PMID:30218034

Identifier: GO:0036121
Synonyms: double-stranded DNA-dependent ATP-dependent DNA helicase activity; double-stranded DNA-dependent ATPase activity; dsDNA-dependent ATP-dependent DNA helicase activity; dsDNA-dependent ATPase activity
Parent terms: is a DNA helicase activity
